si:ch211-122f10
Danio rerio, FishEnrichr library GO Biological Process 2018

Set type: genes annotated to a Gene Ontology biological process

Genes (27):
- si:dkey-239j18
- psma5 (proteasome 20S subunit alpha 5)
- psma4 (proteasome 20S subunit alpha 4)
- oma1 (OMA1 zinc metallopeptidase)
- zgc:103438 (zgc:103438)
- nedd8l (NEDD8 ubiquitin like modifier, like)
- tnfaip3 (tumor necrosis factor, alpha-induced protein 3)
- si:dkey-228a15
- zgc:110239 (zgc:110239)
- chfr (checkpoint with forkhead and ring finger domains, E3 ubiquitin protein ligase)
- ctss2
- si:dkey-26g8
- LOC100333521 (cathepsin Z)
- ide (insulin degrading enzyme)
- psma3 (proteasome 20S subunit alpha 3)
- LOC100005266
- ctsll (cathepsin L, like)
- lonp1 (lon peptidase 1, mitochondrial)
- isg15 (ISG15 ubiquitin like modifier)
- lgmn (legumain)
- zgc:123103 (zgc:123103)
- psmb12 (proteasome 20S subunit beta 12)
- ube2wb (ubiquitin conjugating enzyme E2 Wb)
- zgc:174153 (zgc:174153)
- ctss1 (cathepsin S, ortholog 1)
- cts12 (cathepsin 12)
- otud7b (OTU deubiquitinase 7B)
